Organism: Sus scrofa
Source: Gene Ontology annotations
Aspect: molecular function
Evidence codes: IBA biological aspect of ancestor; IEA electronic annotation

Genes annotated directly (2):
- DEGS1 (delta 4-desaturase, sphingolipid 1): enables, IEA
- RPE65 (retinoid isomerohydrolase RPE65): enables, IBA

GO term: retinol isomerase activity
Catalysis of the reaction: all-trans-retinol = 11-cis-retinol.
Identifier: GO:0050251
Synonyms: all-trans-retinol 11-cis-trans-isomerase activity; all-trans-retinol isomerase activity
Parent terms: is a cis-trans isomerase activity
